# regulation of negative chemotaxis

Organism: Danio rerio
Source: ZFIN single-gene phenotypes, by affected structure or process
Aspect: biological process

Any process that modulates the frequency, rate or extent of the directed movement of a motile cell or organism towards a lower concentration in a concentration gradient of a specific chemical.

Genes whose perturbation gives this phenotype (1):
- f2rl1.1 (F2R like trypsin receptor 1, tandem duplicate 1): (decreased process quality) f2rl1.1<sa23853/sa23853> ZDB-PUB-211009-7; (decreased process quality) WT + MO1-f2rl1.1 ZDB-PUB-211009-7

Identifier: GO:0050923
Parent terms: is a regulation of chemotaxis
Regulates: regulates negative chemotaxis
